Factor: LDB1 (LIM domain binding 1)
Species: Homo sapiens
Database: ChIP-Atlas target genes
Method: ChIP-seq peaks within 1 kb of the transcription start site, averaged over public experiments; at most 1,000 genes are listed

Genes ranked by mean peak score (1000):
SDE2, LYL1, IL1R1, MTRNR2L2, C21orf58, MARCHF2, DNAJB2, SPATC1L, MTRNR2L8, PPOX, MAN2A2, C3orf86P, NFE2, STOM, BNIP3L, MOB1B, RFX1, SP2, ZSCAN31, TAL1, POLM, GYPB, SLFN14, FKBP8, SPN,
BLVRB, KIAA1586, CENPC, TMCC2, MAP1LC3B2, CA1, CPQ, USP15, RIPOR3, GYPE, ZNF451, TFR2, HMBS, SACK1A, MYO18A, ST6GAL1, OR52A1, NIBAN3, BTNL10P, ERMAP, SLC14A1, HERC1, MEF2C, SPECC1, ARHGAP25,
EPB42, ANPEP, PRR5, LAPTM5, TMBIM1, TYROBP, GYPA, ANK1, ODAD1, TNFRSF19, ATG4D, PI16, ARSG, FBH1, CAT, MRPL34, GCSAML, MYL12A, FOXO3, SLC26A11, SGSH, RNF149, KMT5A, SAMD4A, LST1,
HLTF, S100Z, HEMGN, RUNX1T1, SHISA7, TCP11L2, UROD, STXBP5, SPI1, CBFA2T3, CD36, ULK4, SLC39A13, SPAG4, SLC45A4, CAB39, SKIL, NDFIP1, LUZP1, YWHAH-AS1, MPO, SYNRG, SLC39A3, RFT1, USP6NL,
TGM6, CHIC2, ABCC5, AP1M1, TMCC1, ARHGAP4, WRN, CHCHD2, SIPA1, CD59, RPS6KA1, SLC25A37, DENND4B, BPI, PLSCR2, ICAM3, ANKRD16, HHEX, HDAC6, SIGLEC6, CPXM1, APEH, RHBDD1, PPP1R16B, YJU2,
TMPPE, GLB1, ATP2C1, TMEM64, ANKRD61, PKNOX1, ABCB6, OSM, IQGAP2, SHANK3, SPINK4, PITHD1, KLF1, DNAJC1, CTTN, JUP, CALR, SIGLECL1, ZZZ3, KEL, SEC14L1, TPM3, ELOVL1, SLC1A5, NFKBID,
HCST, STYK1, PPM1A, SYNGR1, GPT2, GALNT7, TRIM10, NOS3, CCM2, CD244, ASIC4, MRPL38, COPS7A, COXFA4, YTHDC1, RELT, DMTN, ITGA4, GRAP2, KAZALD1, STRADA, NLK, PCCB, DHTKD1, ST8SIA1,
SH2B3, PNN, H2AZ2, CFLAR, TRAF3IP3, MORC3, CHPT1, TMC8, ART4, ERLIN2, SPTB, ZNF787, P2RX1, RHOT1, GAB3, FKBP1A, TRMT6, MCM8, STOML1, TIMM10, KDM4B, PSTPIP1, DENND2D, HTRA2, ARHGEF18,
SRSF10, RHAG, RAB3IL1, TXNRD2, CCRL2, RGL4, PRXL2B, KLHL6, ANKRD13D, AVIL, DBNDD1, RFESD, TM7SF3, LBR, SDHAF2, CPSF7, SPATC1, MS4A3, THAP1, DCAF7, HNMT, RAC2, S100B, NPAT, ATM,
CLDN14, CCPG1, PIERCE2, KLHL23, RASAL3, SLC25A21, ITGA2B, TMEM86B, PRKAA1, FAM178B, ABCA7, PKM, MC1R, PIKFYVE, IREB2, RAB37, NBEAL2, CAP1, CLIP2, GPHRA, IGFBP7, TRAPPC9, TMIGD2, RGPD2, RGPD1,
UBASH3A, ZBED4, ACAP2, MGAT1, TACC1, RACGAP1, LAX1, USP9X, STAT1, NCOA4, MSL2, LAIR1, SMG6, RNF168, SLC39A8, CASS4, ELMO1, TPD52L2, TMEM87B, SYNJ1, MST1, C11orf24, WDR5B, WDFY4, OR1E2,
NFE2L2, TMEM59, SEC14L4, EZR, MTMR9, MAF1, MLC1, MMS22L, NFX1, DHX9, IL17RE, MBNL1, PTMS, FAM120B, RPL39L, AQP8, CEACAM21, TNFAIP8, WT1, ZDHHC4, CMIP, MED14, MRGPRE, APOBEC3C, NOTCH2NLA,
PLEK, CCL4L2, LATS1, GPHRB, SIRT7, MRTFA, FIS1, NOTCH2NLC, FTH1, RASGRP4, RAB5B, TSPAN32, EVI5L, C11orf21, HBP1, DDIT4, LUC7L2, UMODL1, SPMIP8, GP1BB, NMB, MYO1G, FMC1-LUC7L2, FMC1, TREML2,
TRPM2, SDSL, H6PD, ASNS, GBE1, PGM2, RANBP9, MBTPS1, HMGA1, ABCF3, PIGV, CD33, DAAM1, MFAP4, CRKL, ATAD1, MAPK14, CDK12, APOC1, GNA13, RHCE, CAMP, PABPN1, GFUS, SLC18B1,
SELENOH, NFE2L1, PRSS57, NUDT9, GMFG, ANKHD1-EIF4EBP3, ANKHD1, TMEM63C, LNPEP, TBX19, IL18RAP, PURB, FSCN3, SLA2, RASSF2, LGALS8, AOAH, SVIP, PSD4, ZGPAT, ARFRP1, ECT2, NAB2, SEH1L, THUMPD3,
ARL4A, SH2D3C, TMEM9, ZNF408, ARHGAP1, TOM1, HELZ2, POLR3B, NCF4, ERGIC2, XPC, LSM3, INTS4, C6orf89, ADGRE2, ALDH3B1, CENPF, ZMAT3, PDAP1, BUD31, ACKR1, FLAD1, DHRS9, SDCCAG8, CEP170,
PIK3CA, MZF1, ATP2A3, WDR77, ATP5PB, SNX3, KCNAB2, AMPD2, VTA1, STAU1, NMBR, MPG, ELL, TLE2, HK1, PLAUR, CCDC88A, NAPEPLD, INSC, ARID5A, OXR1, CDC5L, UBIAD1, RIMS2, NSFL1C,
NCOA3, GUK1, RASSF1, LTV1, HYLS1, CNKSR3, TGFB1, TMC6, RHD, DUSP2, CASP8AP2, FBXW2, RIMBP3, PDE1A, FIGNL2, AMPD3, KHSRP, APBB1IP, MED1, KRT77, GBGT1, RSU1, LRCH4, FBXO24, TSC22D4,
FRYL, CKAP2, KHDRBS2, UBFD1, EARS2, PRPSAP1, TPRKB, RASGRP2, CDK13, RABEP2, ELAC2, RIMBP3C, RIMBP3B, OGG1, ADA2, KCNQ5, SH3TC1, SEC62, PLD3, C19orf47, CIC, AIF1, PRKAG1, UTP25, VAMP8,
SEPTIN9, NOTCH2, DDX42, CCDC47, SNU13, PTGS1, MYH9, BTRC, BCDIN3D, SACK1F, MTMR12, PTPN4, RILP, MAST4, DNM2, ZFP69B, NFYC, ELF2, KAT6B, SLC25A25, NAIF1, METTL23, IFRD2, OR6J1, WDR41,
EHBP1L1, DCP1B, CYB561, GALNT3, METTL21A, RAP1GAP2, TMEM160, AIRIM, C1RL, MATCAP2, ANLN, AKAP11, SNAPC3, SRBD1, STEAP3, STAU2, PTK2, TRIM6-TRIM34, TRIM6, GLS, NDFIP2, ADSS2, RAB24, PRELID1, IL16,
G3BP1, CCNT1, SETX, UBE2L3, KRI1, FRA10AC1, ICAM2, YPEL1, GFI1, CAMK1D, USP32, GTF2A2, NINJ2, UNC13D, FAM162B, ADAM17, GPR146, MSH3, TPRG1L, IFT27, ADCY7, SLC30A6, MTMR4, SEPTIN7, RBPJ,
CMAS, GOLPH3, KRTCAP3, SRD5A1, NDEL1, MXD3, STT3A, ACSL1, RAB18, ID3, CDC20, MDC1, LILRA2, TTK, DNASE1L1, R3HDM2, CARHSP1, ATP5F1B, KLF13, GP6, STRIP1, DENR, GNG2, RFX8, KCNRG,
CAPN14, STX7, LFNG, CLIC2, NT5C, ENOSF1, ARL17B, ARL17A, RELL1, YIF1B, VPS37C, CNOT10, NOP14, GRK4, TOM1L2, PROCR, DRC3, COX7A2L, SLC67A1, ZBTB2, RASSF5, ROCK1, MRPS23, MDM4, OARD1,
NFYA, SLC2A14, XPO6, RNF125, MILR1, PIK3R1, PIK3CG, HNRNPL, CTDP1, CACNA2D4, RASAL2, VAV1, PPP2R2A, SCFD2, PPP1R11, TESMIN, STYXL1, EP400, PTPRCAP, SFXN5, CXCR3, RUSF1, NCOA7, ZBTB45, PGD,
RPL10A, LIMD2, NOTCH2NLB, DOK3, UHRF2, ARHGAP30, LPAR5, ARHGAP22, EFHC1, CCDC6, CTSG, ST7, UBA6, WASL, SLC22A23, LARP4, PLCXD2, NBN, NLRP3, MARCHF6, POLG, EEIG2, GBA1, THRAP3, SEC22C,
ZNF24, MTG1, ELMO2, FAM135A, ZNF516, CLIC1, INPP5F, CHPF2, PPP6R1, ZNF687, CHID1, IFITM10, FMNL1, SLC37A4, RGS18, LCOR, ATP2B4, USP54, PARVG, SLC33A2, RNF166, MMRN1, FAM110A, ACVR1, SERPINI1,
PDCD10, PBXIP1, POLG2, SH3BP2, P2RY11, ZSWIM3, MAP3K7, ACOT8, SPTA1, PPCDC, DLX4, P2RY14, MYADM, HIBADH, GGT7, FNTA, MPPE1, FUNDC2, GALNTL6, AHSP, CLPTM1L, PDCD6, HLCS, RNFT1, RAB7A,
VILL, CDC50A, IL6R, CEP68, RGS14, ETV6, TAGLN2, ALOX5AP, HMX3, IL40, NIBAN2, TM6SF1, CCL4, BTG2, IDH2, GPR137, RPS16, C1orf74, DKC1, TMEM18, LOC388282, NCAPG, MPC1, PRELID3A, CDC27,
RASSF4, PEX3, NT5C3A, ADAT2, ACBD4, ZNF141, TPT1, MALT1, SMAP2, RNF220, IDNK, CDK5RAP3, OSBPL8, EPDR1, RMND1, DCPH1, RABGAP1L, PHAF1, SIRPB2, MLEC, FNBP1L, SLC35E2B, CAST, TREM1, TIPE1,
STK4, MTCH2, SFR1, PSEN1, MS4A4A, DOCK11, BIN2, LCORL, ABLIM1, IMP3, PLVAP, TMEM164, KDM3A, FBXO41, ZBED8, SMIM14, IRF5, ETFDH, C4orf46, TCAF2, ESCO1, GATAD2A, ANAPC11, ALYREF, GSTA4,
CLEC12A, TUBGCP5, SMPD1, GATA1, DCTN2, RRM2B, NCKAP5L, JMJD6, ADAMTS3, MYO1F, PDLIM7, TSSC4, FOXN2, TFDP2, SIRT1, SLC15A3, ACOT11, MAFA, USP12, SLC60A2, MLLT11, CDC42SE1, WDR27, FCER2, C6orf120,
PROX2, PCMT1, ZC4H2, TSPO2, C16orf54, TMEM123, QRICH1, MS4A7, CD1A, ADI1, ITGAM, SAP130, C18orf32, SHF, PKHD1L1, EGR2, TRABD, SAYSD1, SQSTM1, SERINC2, STPG2, HDHD2, RNF19A, ING5, HNRNPA3,
BCAS3, ATP8A1, CEP85L, NOL11, EXOSC4, ARL11, GAPDH, CCDC30, CCDC15, ZNF654, CGGBP1, SS18L2, FAM76A, TP53BP1, PYROXD1, OCIAD1, EIF1AD, BANF1, KCTD6, HES1, PFKM, GPR150, SMARCD2, LMO2, EHD3,
PCIF1, ADD1, HK3, NAA35, CD53, OCSTAMP, RPS19, AMACR, MTHFR, CLCN6, ZCCHC3, TSC22D2, TMEM131L, TRPM6, DHRS4L2, DHRS4, LRFN4, RASA1, AGTPBP1, TBL3, CS, ANKRD13C, MRPL54, CFAP70, CSTF1,
AURKA, ABCB8, CCZ1B, HEMK1, CPLANE2, SOAT2, DNAJA4, ZNF627, MICOS10-NBL1, MICOS10, TIGAR, SIPA1L1, MYCBP2, LAT, FANCD2, PRDX1, MAD2L1BP, GPCPD1, P2RX7, TWF2, THG1L, POLI, DDX5, RD3, RFFL,
SLC16A6, HPCAL1, CNIH1, PPFIBP2, FGFR1, BROX, AIDA, WNK4, PHYHD1, HYI, RER1, MORN1, GFOD1, UBXN2B, KCNMB3, GSTO1, ADIPOR2, UBE2D3, MYL12B, DHRS12, GORASP2, NR1D2, NKIRAS1, SLC17A5, APH1B,
LYZL6, SESN1, DHFR, RPS6, LARP1B, C20orf203, PRRC2A, BANP, RNF216, B3GALNT2, ZNRF2, P2RY8, FOXP1, CCER2, TCHP, RAB27B, CUTA, SP1, SLCO4C1, AHCTF1, MAD1L1, ZNF821, TRIM13, HCK, FHIP1A,
WRNIP1, NDRG1, GSE1, RBM6, MCC, FLRT2, AKR1A1, RNF139, GSN, SMG5, MAP3K14, LRP10, GRB2, CSRNP1, RAB4B, IL1RN, C3AR1, NDUFA12, CEP63, ANAPC13, EDEM2, CYRIB, MYO1C, MED23, ARF3,
ATP8B2, YY1, PDE4D, PCM1, MATR3, ETFA, RC3H2, SLC38A8, RSL24D1, UBE2S, CSGALNACT2, SPNS3, MARCHF3, DPY19L3, MIB1, E2F4, ZBED11, TRIM37, SPATA1, GNG5, SPPL2B, SNAP29, PI4KA, LSM7, STAG1
